microRNA set: respiratory chain complex IV (GO:0045277)
Species: Mus musculus
Database: miEAA, GO Annotations indirect mature

microRNAs (4):
mmu-miR-26b-5p mmu-miR-26a-5p mmu-miR-101a-3p mmu-miR-199a-3p
